GO term: Golgi to plasma membrane protein transport
Species: Sus scrofa
Database: Gene Ontology annotations
Description: The directed movement of proteins from the Golgi to the plasma membrane in transport vesicles that move from the trans-Golgi network to the plasma membrane. Golgi to plasma membrane transport precedes exocytosis.
Identifier: GO:0043001
Parent terms: is a Golgi to plasma membrane transport; is a protein transport; is a establishment of protein localization to plasma membrane; is a protein localization to plasma membrane
Aspect: biological process
Evidence codes: IBA biological aspect of ancestor; IEA electronic annotation

Genes annotated directly (2):
- ARFRP1 (ADP ribosylation factor related protein 1): involved in, IBA; IEA
- BLZF1 (basic leucine zipper nuclear factor 1): involved in, IEA; IBA

Genes annotated directly: involved in, IEA (9):
- ANK3 (ankyrin 3)
- GGA2 (golgi associated, gamma adaptin ear containing, ARF binding protein 2)
- GGA3 (golgi associated, gamma adaptin ear containing, ARF binding protein 3)
- GOLGA4 (golgin A4)
- KRT18 (keratin 18)
- OPTN (optineurin)
- RAB11FIP3 (RAB11 family interacting protein 3)
- RAB26 (RAB26, member RAS oncogene family)
- SPTBN1 (spectrin beta, non-erythrocytic 1)

Genes annotated directly: involved in, IBA (9):
NSF, VAMP5, RAB34, PREPL, SYS1, GOLGA7, VAMP7, GOLPH3L, PHAF1
